Organism: Homo sapiens
Source: ChEA3 tissue library, prostate
Content: genes co-expressed with the factor in samples of this tissue

Co-expressed genes (300):
TNRC18, ZC3H4, RREB1, PTPRS, KMT2D, PKD1, MLLT6, SIPA1L3, BICRA, TRRAP, HERC2, EP400, CICP14, KDM4B, EHMT1, RP11-958N24.1, SETD1B, ZZEF1, DMWD, EVC, PRR12, RP11-192H23.4, NCOR2, BBS5, HDAC4,
PPM1F, CABIN1, PKD1P6, MTCL2, OPA3, KLHL36, SEMA4D, SRCAP, LRP1, KMT2B, RP11-5A19.5, KATNIP, ZC3H7B, C15orf40, EXD3, KREMEN1, URB1, VPS53, AKNA, TNS1, LA16C-431H6.6, PGPEP1, SEC16A, PKD1P1, HTT,
PROSER3, SNRNP70, PPP1R37, DNAH1, SPPL2B, ZNF862, PROB1, CRTC1, MECP2, RAI1, SIK2, PRRC2B, CDS2, NID2, DTX2P1, TRANK1, PLEKHM1P1, IRGQ, TUBGCP6, MAVS, MZF1, NWD1, IGSF9B, FYCO1, SLC27A1,
RFX1, KLHL29, MAU2, CIC, TEP1, DMPK, GOLGA3, SACK1F, METTL21A, TBC1D16, RPTOR, NCKAP5L, MEGF8, ZNF710, LENG8, RP11-216M21.1, NFIC, CLEC16A, TSNARE1, SLC38A9, ZNF469, LTBP4, SAMD4B, PNPLA7, FOXP4,
ZXDC, SLC22A20P, HECTD4, MYO15B, C2CD3, TRAPPC12, SYMPK, NKD1, ARHGAP35, NISCH, IL17RA, MNT, MDN1, PCDH10, SHANK3, BAHCC1, BAZ2A, MTMR3, INSR, IQSEC1, TET3, ZNF609, WNK2, MYO9B, MGRN1,
TACC2, DOCK6, BRD4, GTPBP1, KIAA1671, FLCN, BOC, MCM3AP, RTEL1-TNFRSF6B, ARHGEF40, SYNGAP1, HIC1, ARHGEF17, OBSCN, TNRC6B, PIP5K1C, DDX39B, PSD4, MLXIP, CHST12, SNED1, CREBBP, SGSM2, ACACB, FBXL8,
PIGL, KIAA1755, SLC37A2, DNHD1, GIGYF1, AMDHD1, SLC22A23, ENPP7P12, AGAP1, PHLDB3, ZBTB16, AKT2, BRD1, RNF213, SPDYE16, PCDHGB6, LAMA2, SRRM2, C6orf132, NATD1, RAB11FIP1P1, GRIN1, PPP1R13B, SETBP1, TNXB,
SDHAP2, PLCXD1, GTF2IP13, STAG3L3, PACS2, PPP6R2, TRIM56, COL27A1, CIITA, ZNF75A, TFDP2, SYT7, PLXNB1, ARID1B, TAF8, KIF13B, SYNE1, CBFA2T2, PTGIS, TSKU, SLC12A4, RP11-1212A22.1, ANO7, PALM, STARD9,
DBNL, PEX26, GAK, ZSCAN25, ITPR1, GATD1, JUND, RP11-188C12.2, MAML3, SHANK2, TSC2, CCDC57, FAT4, ZNF142, RILPL2, SDK2, NFASC, EP300, CICP27, ARMC9, MYH7B, TECPR1, SFI1, CACNA1C, RUBCN,
RP11-274B21.4, LMTK2, DCHS1, RP11-452D2.2, SLC25A42, ELN, PLXNB2, SPDYE2, VMAC, RGS12, HIF1AN, ASPG, UBR4, TCF7, TRPV1, PCDHGA6, MAPK8IP3, HCFC1, ITPKB, MCF2L, RAB11FIP3, POLR2J3, PHLDB1, FBXL20, COL4A4,
MAML1, ZNF445, FBXO46, DIDO1, EFCAB12, NR4A1, NUMA1, ICOSLG, RP11-274B21.3, UBAP1L, CSKMT, SOX13, SSBP2, WDFY3, RP11-252A24.2, AMBRA1, MYO1F, DOT1L, ZNF592, RASEF, DIP2A, TSPOAP1, SNX33, AP5Z1, ZNF423,
NUTM2G, MEF2D, SIGLEC1, ZNF324, VPS13D, CGNL1, SH2B1, HELZ2, RAPGEF1, DOP1B, CUX2, TRAPPC9, NACAD, CACNA1H, IL10RA, RBM33, ANKMY1, CTC1, PDZD2, MRNIP, GTF3C1, ADCY6, HIPK2, ACAP1, GREB1

Transcription factor: FOXK1 (forkhead box K1)
